# negative regulation of axon regeneration (GO:0048681)

Organism: Mus musculus
Source: miEAA, GO Annotations indirect mature

microRNAs (78):
mmu-let-7b-5p, mmu-miR-101a-3p, mmu-miR-101b-3p, mmu-miR-1192, mmu-miR-124-3p, mmu-miR-136-5p, mmu-miR-144-3p, mmu-miR-148a-3p, mmu-miR-149-5p, mmu-miR-152-3p, mmu-miR-15a-5p, mmu-miR-17-5p, mmu-miR-181a-5p, mmu-miR-186-5p, mmu-miR-18a-5p, mmu-miR-1969, mmu-miR-19a-3p, mmu-miR-19b-3p, mmu-miR-205-5p, mmu-miR-20a-5p, mmu-miR-214-3p, mmu-miR-216a-5p, mmu-miR-217-5p, mmu-miR-21a-5p, mmu-miR-223-3p,
mmu-miR-23a-5p, mmu-miR-26a-5p, mmu-miR-26b-5p, mmu-miR-27a-3p, mmu-miR-27b-3p, mmu-miR-301a-3p, mmu-miR-301b-3p, mmu-miR-30e-5p, mmu-miR-325-3p, mmu-miR-329-3p, mmu-miR-335-3p, mmu-miR-344d-3p, mmu-miR-344e-3p, mmu-miR-3473a, mmu-miR-34b-5p, mmu-miR-362-3p, mmu-miR-365-3p, mmu-miR-369-3p, mmu-miR-374b-5p, mmu-miR-410-3p, mmu-miR-425-5p, mmu-miR-466d-5p, mmu-miR-466f-3p, mmu-miR-466f-5p, mmu-miR-466h-5p,
mmu-miR-466i-3p, mmu-miR-466i-5p, mmu-miR-466j, mmu-miR-466k, mmu-miR-466l-5p, mmu-miR-466m-3p, mmu-miR-466m-5p, mmu-miR-466o-3p, mmu-miR-466q, mmu-miR-467f, mmu-miR-486a-5p, mmu-miR-494-3p, mmu-miR-495-3p, mmu-miR-499-5p, mmu-miR-541-5p, mmu-miR-568, mmu-miR-6380, mmu-miR-669c-3p, mmu-miR-669m-5p, mmu-miR-672-5p, mmu-miR-673-5p, mmu-miR-687, mmu-miR-694, mmu-miR-696, mmu-miR-758-3p,
mmu-miR-802-5p, mmu-miR-872-5p, mmu-miR-9-5p
